Large Intestine-cd8-positive, Alpha-Beta T Cell
Homo sapiens, Enrichr library Tabula Sapiens

Set type: marker genes of a cell type
Resource: https://tabula-sapiens-portal.ds.czbiohub.org/

Genes (100):
ANXA1, B2M, BTG1, CALM1, CCL4, CREM, EEF1A1, EIF1, FAU, FTH1, FTL, GAPDH, H3-3B, HLA-A, HLA-B, HSP90AA1, HSP90AB1, IL7R, JUND, MT-ATP6, MT-CO1, MT-CO2, MT-CO3, MT-CYB, MT-ND1,
MT-ND2, MT-ND3, MT-ND4, PTMA, PTPRC, RPL10A, RPL11, RPL12, RPL13A, RPL14, RPL15, RPL18, RPL18A, RPL19, RPL21, RPL23A, RPL26, RPL27, RPL27A, RPL28, RPL29, RPL3, RPL30, RPL32, RPL34,
RPL35, RPL35A, RPL36, RPL37, RPL37A, RPL38, RPL39, RPL41, RPL5, RPL6, RPL7A, RPL8, RPL9, RPLP1, RPLP2, RPS11, RPS13, RPS14, RPS15, RPS15A, RPS16, RPS18, RPS19, RPS2, RPS20,
RPS21, RPS23, RPS24, RPS25, RPS27, RPS27A, RPS28, RPS29, RPS3, RPS3A, RPS4X, RPS5, RPS6, RPS7, RPS8, RPS9, RPSA, SRGN, TMSB10, TMSB4X, TPT1, TSC22D3, UBA52, VIM, ZFP36L2
